Organism: Homo sapiens
Source: miEAA, miRTarBase mature

microRNAs (1):
hsa-miR-148b-3p

microRNA set: SLC32A1
